# protein k11-linked deubiquitination

Organism: Homo sapiens
Source: Harmonizome dataset GO Biological Process Annotations
Set type: biological process
Association: gene-biological process associations from curated gene annotations
Measurement: association by literature curation

A protein deubiquitination process in which a K11-linked ubiquitin chain, i.e. a polymer of ubiquitin formed by linkages between lysine residues at position 11 of the ubiquitin monomers, is removed from a protein. (Gene Ontology, GO_0035871)

Genes (10):
- OTUB2 (OTU deubiquitinase, ubiquitin aldehyde binding 2)
- OTUD3 (OTU deubiquitinase 3)
- OTUD6A (OTU deubiquitinase 6A)
- OTUD7A (OTU deubiquitinase 7A)
- OTUD7B (OTU deubiquitinase 7B)
- TNFAIP3 (TNF alpha induced protein 3)
- USP30 (ubiquitin specific peptidase 30)
- USP37 (ubiquitin specific peptidase 37)
- VCPIP1 (valosin containing protein interacting protein 1)
- YOD1 (YOD1 deubiquitinase)

Link: http://amigo.geneontology.org/amigo/term/GO:0035871
